N6-PHENYLADENOSINE
Homo sapiens, Harmonizome dataset DGIdb Drug Targets 2026

Link: https://dgidb.org/results?searchType=drug&searchTerms=N6-PHENYLADENOSINE
Set type: drug
Association: protein-drug associations by data aggregation and curation
Measurement: association by data aggregation

Genes (7):
- NPY1R (neuropeptide Y receptor Y1)
- RXFP2 (relaxin family peptide receptor 2)
- NPY2R (neuropeptide Y receptor Y2)
- RXFP1 (relaxin family peptide receptor 1)
- AVPR1B (arginine vasopressin receptor 1B)
- CBX1 (chromobox 1)
- ATAD5 (ATPase family AAA domain containing 5)
